Organism: Homo sapiens
Source: DSigDB
Evidence: PubChem bioassay activity

Targets (4):
- AR (androgen receptor): Ratio Potency (uM) 0.203708 uM; Ratio Potency (uM) 0.438876 uM; Potency 9.0226 uM
- NFE2L2 (NFE2 like bZIP transcription factor 2): Potency 13.3322 uM; Ratio Potency (uM) 18.8322 uM
- NR3C1 (nuclear receptor subfamily 3 group C member 1): Ratio Potency (uM) 0.775067 uM; Potency 1.8156 uM
- TDP1 (tyrosyl-DNA phosphodiesterase 1): Potency 0.5701 uM; Potency 12.9953 uM; Potency 14.581 uM

Compound: dydrogesterone
